Compound: PD230468
Species: Homo sapiens
Database: Probes & Drugs

Targets (5):
- FTL (ferritin light chain): biochemical pActivity 4.5
- MAPT (microtubule associated protein tau): biochemical pActivity 6.0
- TNKS (tankyrase): biochemical pActivity 5.75
- TNKS2 (tankyrase 2): biochemical pActivity 6.29
- WNT3A (Wnt family member 3A): cellular pActivity 6.04
